Organism: Homo sapiens
Source: DSigDB
Evidence: kinase inhibitor profiling, GSK panel

Targets (1):
- CSF1R (colony stimulating factor 1 receptor): 4.19% of control activity at 1uM

Compound: GW632580X
